2'-deoxyribonucleoside catabolic process
Canis lupus familiaris, Gene Ontology annotations

The chemical reactions and pathways resulting in the breakdown of any one of a family of organic molecules consisting of a purine or pyrimidine base covalently bonded to a sugar deoxyribose (a deoxyribonucleoside).

Identifier: GO:0046121
Synonyms: deoxyribonucleoside breakdown; deoxyribonucleoside catabolic process; deoxyribonucleoside catabolism; deoxyribonucleoside degradation
Parent terms: is a 2'-deoxyribonucleoside metabolic process; is a nucleoside catabolic process
Child terms with annotated genes: deoxyinosine catabolic process (3); deoxyadenosine catabolic process (3); deoxyguanosine catabolic process (3)
Aspect: biological process
Evidence codes: IBA biological aspect of ancestor; IEA electronic annotation

Genes annotated directly (1):
- DERA (deoxyribose-phosphate aldolase): involved in, IBA; IEA

Further genes annotated to more specific terms (3):
XDH URAD PNP
